Organism: Homo sapiens
Source: DrugCentral

Targets (24):
- ADORA3 (adenosine A3 receptor): pIC50 6.21; gpcr
- GLUD1 (glutamate dehydrogenase 1): enzyme
- GLUD2 (glutamate dehydrogenase 2): enzyme
- GRIA1 (glutamate ionotropic receptor AMPA type subunit 1): pKi 5.87; ion channel
- GRIA2 (glutamate ionotropic receptor AMPA type subunit 2): pKi 6.03; ion channel
- GRIA3 (glutamate ionotropic receptor AMPA type subunit 3): pKi 6.595; ion channel
- GRIA4 (glutamate ionotropic receptor AMPA type subunit 4): pKi 6.06; ion channel
- GRIK1 (glutamate ionotropic receptor kainate type subunit 1): pKi 6.15; ion channel
- GRIK2 (glutamate ionotropic receptor kainate type subunit 2): pKi 5.96; ion channel
- GRIK3 (glutamate ionotropic receptor kainate type subunit 3): pKi 6.1; ion channel
- GRIK4 (glutamate ionotropic receptor kainate type subunit 4): pKi 7.738; ion channel
- GRIK5 (glutamate ionotropic receptor kainate type subunit 5): pKi 6.15; ion channel
- GRM1 (glutamate metabotropic receptor 1): pKi 6.6; gpcr
- GRM2 (glutamate metabotropic receptor 2): pEC50 6.54; gpcr
- GRM3 (glutamate metabotropic receptor 3): agonist; pKi 7.4; gpcr
- GRM4 (glutamate metabotropic receptor 4): pKi 5.85; gpcr
- GRM5 (glutamate metabotropic receptor 5): pKi 6.41; gpcr
- GRM6 (glutamate metabotropic receptor 6): pEC50 5.31; gpcr
- GRM7 (glutamate metabotropic receptor 7): pEC50 5.93; gpcr
- GRM8 (glutamate metabotropic receptor 8): agonist; pIC50 5.7; gpcr
- GSR (glutathione-disulfide reductase): pKi 4.37; enzyme
- SLC1A1 (solute carrier family 1 member 1): pKi 7.29; transporter
- SLC1A2 (solute carrier family 1 member 2): pKi 4.21; transporter
- SLC1A3 (solute carrier family 1 member 3): pKi 4.46; transporter

Compound: glutamic acid
